Gene list: PMC7672319-mmc3.xlsx-Senescence MSigDB62-ONGUSAHA TP53 TARGETS TP53
Species: Homo sapiens
Database: Enrichr library Rummagene transcription factors
Study: PMC7672319
Set type: gene sets mined from supplementary tables of open-access papers
Resource: https://rummagene.com/

Genes (38):
LPIN1 DDIT4 SAT1 COL18A1 ENPP2 MATN4 ANXA8L1 PHLDA3 CSRP2 PLTP NQO1 SRXN1 ZMAT3 TP53 TOB1 AK1 MDM2 EPHX1 SERPINE2 ANXA8 CCNG1 CDKN1A IVL DGKA ERCC5
ROBO1 CTSH EFS TNFRSF18 TAP1 FAS RNASE4 PERP PITPNC1 FXYD3 SLC66A3 APOBEC1 CTSF
